Transcription factor: SETDB2 (SET domain bifurcated histone lysine methyltransferase 2)
Species: Homo sapiens
Database: ChEA3 tissue library, urinary
Content: genes co-expressed with the factor in samples of this tissue

Co-expressed genes (300):
KRT8P29 ZNF445 HEATR9 PEX26 MDM4 RP11-449H3.1 METTL2B NOL9 ZNF766 VHLL DEPDC4 ORAI2 AC009967.3 RP11-9E13.4 TRIM73 GATD1 SPRYD4 MILR1 OPA3 UBE2Q2P2 AC068044.1 AC010287.1 RP11-266I3.1 ZNF713 MYL10
VTI1BP4 YIPF4 GCNA SLC35E3 CATSPERD RPP14 EXOSC6 ING5 RPL7AP65 MED28 FANCD2OS EIF3EP2 HMGB1P39 ANKLE2 HSCB ARHGAP42P5 FUT2BP ZNF419 CA5A BPIFB5P LRIG2 AL360294.1 FBXL20 RP11-34P1.1 TSLIG1
TRIM72 PLA2G2C NBR2 SSU72 C15orf40 FTLP10 TRAPPC2 DZANK1 PLCXD1 AP006285.1 AP006285.2 GEMIN6 IL40 RP11-333E13.4 GABPB2 ESCO1 CHST12 CYB561A3 DDX43P1 GMEB1 RP11-58A11.2 TAS2R3 ARL5C AGO3 RP11-452G18.1
SPACA7 DAPK2 ZBTB8A RP11-430G17.1 NRDE2 RP5-859M6.1 AP3S2 HIF1AN PRKN RP11-1348G14.1 WDR73 STKLD1 RP11-366I13.3 EPN1 TYW5 TSPAN10 ZNF557 SCAND2P ZNF382 FAM177A1 IDO2 ZNF791 PRR27 NPAP1P3 RP11-1016B18.1
PBOV1 RP11-606M12.1 PNLIPP1 RP11-229P13.2 TMEM192 AP1M1 PMCHL1 AC005176.2 ZBTB25 VENTXP4 COG8 ART3 STMND1 AMD1P4 GPN2 LY6G5C PSPN GPR12 IZUMO1 C2orf80 DNM1P38 ST3GAL2 XXBAC-BCX105G6.12 BTBD18 TNFRSF9
RPL30P11 MTPAP C17orf75 SPATA31C1 RP11-444E17.6 TMC1 NUP210L DPPA2P2 DDX17 OR1AB1P RP11-395P16.1 AC110926.4 FCAR BTBD10P2 ZNF789 HMGB3P21 GP1BA TRPV1 LY6G5B RPL10AP1 PCBD2 DUSP28 CTBP2P2 HSPA8P3 TBXA2R
ZDHHC24 ITGB1BP2 GP6 TMPRSS7 RSPH10B2 PRAM1 SPATA21 LAT2 KLK10 FAM131A ZNF7 RPS6P20 GTF2IP11 SUMO2P6 LBHD1 AC092933.4 AC007325.1 HEMK1 RPL7AP2 ZNF136 VTI1A NCBP3 ZNF70 ZNF383 ZNF101
IRGQ PRDX3P2 FLCN FLJ42102 DNAJC5B NT5DC3 RP11-820K3.3 PPP1R27 RP11-648O15.1 PDILT C9orf85 YWHAQP5 TM2D1 LINC02210 NDUFB4P8 NOTO RSPH3 TERB2 AC145141.1 TCEANC POMT2 IAPP RBM23 RP13-130D24.1 KCNJ14
RPS27L GFI1B ARHGAP42P4 COX6B2 TRPC5 ARPIN CEP19 ETF1P2 ZNF431 CABP4 TLCD2 TRMT10B MAGEB10 DRC8 AC111200.2 ZNF599 MTND4P30 SNRPD1 TRAPPC5 RPL15P4 PROSER3 AKR1D1 TMEM68 MORN3 ITGA2B
RP4-675G8.3 FBXO43 GATAD1 MPV17L TOR1AIP2 P2RX5-TAX1BP3 TSPAN31 NEK9 AC073551.1 LRRC36 AL353898.1 AC074019.2 FAM153A UBE2L5 CTD-2245F17.3 BTN2A3P KRABD2 RP11-597G23.1 TSLIG3C RP13-638C3.6 ZNF90P3 PHC3 EEF1A1P40 MARCHF9 EXD1
DCAF4L1 RP11-791G16.2 MPIG6B RP11-347J14.4 PANO1 RP11-687F6.4 PLA2G4C AACS RP11-286N22.8 ZNF483 RP5-961K14.2 CICP23 PRXL2C SLC10A5P1 AC006509.7 ZNF763 CYRIB ARFGAP2 SAMD11P1 SLC5A5 PSMD9 RP11-145A3.4 ATP8A2P2 EMC3-AS1 SLC36A3
AC108925.1 KIF18B SH2D3A BCAS4 PADI4 LARP1BP1 LRMDA SAR1B SRMP2 CFAP74 RPS20P22 TMEM67 IGHVII-30-43 PCSK7 NANOG RP1-303A1.1 NIPA2P4 GCM1 TAF8 COQ6 APOF MTND1P10 IMMP1L AC105339.1 RP11-44D5.1
